efferent axon development in a lateral line nerve
Mus musculus, Gene Ontology annotations

The process whose specific outcome is the progression of an efferent axon in a lateral line nerve over time from its formation to the mature structure. This process includes axonogenesis and pathfinding of the efferent axons in any lateral line nerve.

Identifier: GO:0048894
Parent terms: is a central nervous system neuron axonogenesis; part of lateral line nerve development
Aspect: biological process
Evidence codes: IMP mutant phenotype

Genes annotated directly (1):
- Phox2b (paired-like homeobox 2b): acts upstream of or within, IMP PMID:12885554
